polyol transmembrane transport
Homo sapiens, Gene Ontology annotations

The directed movement of polyols, any polyhydric alcohol, across a membrane.

Identifier: GO:0015791
Parent terms: is a organic hydroxy compound transport; is a transmembrane transport
Child terms with annotated genes: glycerol transmembrane transport (8); mannitol transmembrane transport (1); myo-inositol import across plasma membrane (1); autoinducer AI-2 transmembrane transport (1)
Aspect: biological process
Evidence codes: IEA electronic annotation; ISS sequence or structural similarity

Genes annotated directly (2):
- SLC5A3 (solute carrier family 5 member 3): involved in, ISS (has input scyllo-inositol)
- SLC5A11 (solute carrier family 5 member 11): involved in, IEA

Further genes annotated to more specific terms (10):
AQP1, AQP7B, TMEM245, AQP2, AQP3, AQP10, AQP11, AQP9, SLC26A6, AQP7
